Organism: Homo sapiens
Source: Harmonizome dataset Pathway Commons Protein-Protein Interactions
Set type: interacting protein
Association: protein-protein associations from low-throughput or high-throughput protein-protein interaction data
Measurement: association by data aggregation

Genes (99):
ACTB, ACTL6A, APEX1, ARID1A, ARID1B, BCL7A, BCL7B, BCL7C, BRCA1, BRD7, BTAF1, CABIN1, CCNA1, CHD7, CHRAC1, CKAP5, CLOCK, CTBP1, CTCF, DDX39B, DNTTIP1, DPF2, EHMT1, EHMT2, ESRRA,
GTF2I, H3C15, H3C2, H4C6, HDAC1, HDAC2, HMGB1, HMGB2, HMGB3, HNRNPA1, HPF1, INO80E, KHDRBS2, MBD2, MDC1, MDM2, MIDEAS, MTA3, MTCL3, NAV3, NFATC2, NFIA, NFIC, NFYC, NGEF,
NR2F1, NR2F2, NR2F6, PARP2, PBRM1, PCNA, PHF10, PKNOX1, POLE2, PPP6R3, PRDM16, RAD50, RAN, S100A8, SAP130, SIN3B, SMARCA4, SMARCAD1, SMARCB1, SMARCC1, SMARCC2, SMARCD1, SMARCD2, SMARCE1, SP1,
SP3, SS18, SUMO1, TERF2, TERF2IP, TFAP4, TFCP2, TFCP2L1, THYN1, TOPBP1, TTF2, UBC, UBP1, UHRF2, USF2, VRK1, WIZ, YEATS2, ZBTB7A, ZBTB7B, ZHX3, ZNF335, ZNF462, ZZZ3

Set: ARID2
AT rich interactive domain 2 (ARID, RFX-like). ARID2 is a subunit of the PBAF chromatin-remodeling complex (see BAF180; MIM 606083), which facilitates ligand-dependent transcriptional activation by nuclear receptors (Yan et al., 2005 [PubMed 15985610]).[supplied by OMIM, Mar 2008] (NCBI Entrez Gene Database, 196528)
Link: http://www.ncbi.nlm.nih.gov/gene/196528
